Organism: Mus musculus
Source: miEAA, miRWalk GO mature

microRNAs (12):
- mmu-miR-217-5p
- mmu-miR-17-5p
- mmu-miR-21a-5p
- mmu-miR-124-3p
- mmu-miR-18a-5p
- mmu-miR-19b-3p
- mmu-miR-214-3p
- mmu-miR-20a-5p
- mmu-miR-181a-5p
- mmu-miR-216a-5p
- mmu-miR-205-5p
- mmu-miR-486a-5p

microRNA set: GO0043220 schmidt lanterman incisure
